PD040991
Homo sapiens, Probes & Drugs

Targets (7):
- CYP2C19 (cytochrome P450 family 2 subfamily C member 19): biochemical pActivity 4.4
- MEN1 (menin 1): biochemical pActivity 4.4
- FUCA1 (alpha-L-fucosidase 1): biochemical pActivity 4.28
- LEF: biochemical pActivity 4.9
- ALDH1A1 (aldehyde dehydrogenase 1 family member A1): biochemical pActivity 4.4
- KMT2A (lysine methyltransferase 2A): biochemical pActivity 4.4
- ALOX15 (arachidonate 15-lipoxygenase): biochemical pActivity 4.9
